# anti-basement membrane glomerulonephritis

Organism: Homo sapiens
Source: Alliance of Genome Resources disease annotations
Evidence codes: IAGP association of genotype and phenotype; IDA direct assay; IEA electronic annotation; IMP mutant phenotype

A Goodpasture syndrome that is characterized by damage to only kidney capillaries.

Associated genes (47):
- AGT (angiotensinogen): marker via orthology, IEA based on Agt (Rno)
- AGTR1 (angiotensin II receptor type 1): marker via orthology, IEA based on Agtr1a (Rno)
- BAX (BCL2 associated X, apoptosis regulator): marker via orthology, IEA based on Bax (Rno)
- BCL2 (BCL2 apoptosis regulator): marker via orthology, IEA based on Bcl2 (Rno)
- CCL17 (C-C motif chemokine ligand 17): marker via orthology, IEA based on Ccl17 (Rno)
- CCL2 (C-C motif chemokine ligand 2): marker via orthology, IEA based on Ccl2 (Rno)
- CCL22 (C-C motif chemokine ligand 22): implicated via orthology, IEA based on Ccl22 (Rno)
- CCL4 (C-C motif chemokine ligand 4): marker via orthology, IEA based on Ccl4 (Rno)
- CCL4L1 (C-C motif chemokine ligand 4 like 1): marker via orthology, IEA based on Ccl4 (Rno)
- CCL4L2 (C-C motif chemokine ligand 4 like 2): marker via orthology, IEA based on Ccl4 (Rno)
- CCL5 (C-C motif chemokine ligand 5): marker via orthology, IEA based on Ccl5 (Rno)
- CD40LG (CD40 ligand): implicated via orthology, IEA based on Cd40lg (Rno)
- CD80 (CD80 molecule): implicated via orthology, IEA based on Cd80 (Rno)
- CLU (clusterin): marker via orthology, IEA based on Clu (Rno)
- CSF1 (colony stimulating factor 1): implicated via orthology, IEA based on Csf1 (Rno)
- CSF1R (colony stimulating factor 1 receptor): implicated via orthology, IEA based on Csf1r (Rno)
- CTLA4 (cytotoxic T-lymphocyte associated protein 4): implicated, IMP PMID:10712436; IDA PMID:8206086
- CX3CL1 (C-X3-C motif chemokine ligand 1): marker via orthology, IEA based on Cx3cl1 (Rno)
- CX3CR1 (C-X3-C motif chemokine receptor 1): marker via orthology, IEA based on Cx3cr1 (Rno)
- CXCL12 (C-X-C motif chemokine ligand 12): marker via orthology, IEA based on Cxcl12 (Rno)
- DUSP1 (dual specificity phosphatase 1): marker via orthology, IEA based on Dusp1 (Rno)
- FCGR3A (Fc gamma receptor IIIa): implicated, IAGP PMID:19946017
- HLA-DPB1 (major histocompatibility complex, class II, DP beta 1): implicated, IAGP PMID:21569485
- HLA-DRB1 (major histocompatibility complex, class II, DR beta 1): implicated, IAGP PMID:21569485
- IL10 (interleukin 10): implicated via orthology, IEA based on Il10 (Rno)
- IL17A (interleukin 17A): implicated via orthology, IEA based on Il17a (Rno)
- IL1B (interleukin 1 beta): marker via orthology, IEA based on Il1b (Rno)
- IL1RN (interleukin 1 receptor antagonist): implicated via orthology, IEA based on Il1rn (Rno)
- IL4 (interleukin 4): implicated via orthology, IEA based on Il4 (Rno)
- ITGA4 (integrin subunit alpha 4): implicated via orthology, IEA based on Itga4 (Rno)
- MAPK14 (mitogen-activated protein kinase 14): marker via orthology, IEA based on Mapk14 (Rno)
- MAPK8 (mitogen-activated protein kinase 8): marker via orthology, IEA based on Mapk8 (Rno)
- MIF (macrophage migration inhibitory factor): implicated via orthology, IEA based on Mif (Rno)
- MMP12 (matrix metallopeptidase 12): marker via orthology, IEA based on Mmp12 (Rno)
- MMP14 (matrix metallopeptidase 14): marker via orthology, IEA based on Mmp14 (Rno)
- NOS2 (nitric oxide synthase 2): marker via orthology, IEA based on Nos2 (Rno)
- PDCD1 (programmed cell death 1): marker via orthology, IEA based on Pdcd1 (Rno)
- PF4 (platelet factor 4): marker via orthology, IEA based on Pf4 (Rno)
- PF4V1 (platelet factor 4 variant 1): marker via orthology, IEA based on Pf4 (Rno)
- PTK2B (protein tyrosine kinase 2 beta): marker via orthology, IEA based on Ptk2b (Rno)
- RAPGEF1 (Rap guanine nucleotide exchange factor 1): marker via orthology, IEA based on Rapgef1 (Rno)
- SELP (selectin P): implicated via orthology, IEA based on Selp (Rno)
- SLIT2 (slit guidance ligand 2): marker via orthology, IEA based on Slit2 (Rno)
- SYK (spleen associated tyrosine kinase): implicated via orthology, IEA based on Syk (Rno)
- TNF (tumor necrosis factor): marker via orthology, IEA based on Tnf (Rno)
- XCL1 (X-C motif chemokine ligand 1): marker via orthology, IEA based on Xcl1 (Rno)
- XCL2 (X-C motif chemokine ligand 2): marker via orthology, IEA based on Xcl1 (Rno)

Shown not to apply (1):
- FCGR3A : not implicated, IAGP PMID:19640933

Identifier: DOID:4780
Synonyms: anti-GBM glomerulonephritis; anti-GBM nephritis; anti-glomerular basement membrane glomerulonephritis
Parent terms: is a glomerulonephritis; is a Goodpasture syndrome
